# KRIT1

Organism: Homo sapiens
Source: miEAA, NPInter mature

microRNAs (37):
hsa-miR-10b-3p, hsa-miR-1185-1-3p, hsa-miR-1185-5p, hsa-miR-1224-3p, hsa-miR-1284, hsa-miR-132-3p, hsa-miR-2054, hsa-miR-21-3p, hsa-miR-212-5p, hsa-miR-219a-5p, hsa-miR-3145-3p, hsa-miR-3163, hsa-miR-3201, hsa-miR-329-3p, hsa-miR-362-3p, hsa-miR-370-3p, hsa-miR-371a-3p, hsa-miR-373-3p, hsa-miR-380-3p, hsa-miR-410-3p, hsa-miR-4277, hsa-miR-433-3p, hsa-miR-452-3p, hsa-miR-466, hsa-miR-486-3p,
hsa-miR-509-3p, hsa-miR-513c-5p, hsa-miR-514b-3p, hsa-miR-548a-3p, hsa-miR-548e-3p, hsa-miR-548f-3p, hsa-miR-590-3p, hsa-miR-603, hsa-miR-616-3p, hsa-miR-633, hsa-miR-656-3p, hsa-miR-888-3p
